hereditary angioedema
Homo sapiens, Alliance of Genome Resources disease annotations

An angioedema that is characterized by recurrent episodes of severe swelling of the skin and mucous membranes.

Identifier: DOID:14735
Synonyms: HAE; HANE; hereditary angioedemas; hereditary angioneurotic edema; hereditary angioneurotic edemas
Parent terms: is a autosomal dominant disease; is a angioedema
Child terms with annotated genes: hereditary angioedema 1 (1); hereditary angioedema 3 (1)
Evidence codes: IAGP association of genotype and phenotype; IDA direct assay; IEP expression pattern

Associated genes (4):
- F7 (coagulation factor VII): marker, IEP PMID:9129025
- F12 (coagulation factor XII): marker, IEP PMID:9129025 | implicated, IAGP PMID:21849258
- F2 (coagulation factor II, thrombin): marker, IEP PMID:9129025
- SERPING1 (serpin family G member 1): marker, IEP PMID:15356570 | implicated, IDA PMID:22800873

Associated genes: implicated, IAGP (5):
ANGPT1 HS3ST6 KNG1 MYOF PLG
